# M4 neuron(WBbt:0004467)

Organism: Caenorhabditis elegans
Source: WormEnrichr library Anatomic Associations WormBase 2018
Set type: genes associated with an anatomical structure

Genes (27):
- flp-21 (GLGPRPLRF-amide)
- zag-1 (Zinc finger E-box-binding homeobox protein zag-1)
- sng-1 (Synaptogyrin homolog 1)
- mpz-1 (PDZ domain-containing protein)
- ins-10 (INSulin related)
- egl-19 (Voltage-dependent L-type calcium channel subunit alpha)
- rig-3 (Neuronal immunoglobulin domain-containing protein rig-3)
- gcn-1 (TOG domain-containing protein)
- abcf-3 (ABC transporter domain-containing protein)
- egl-17 (uncharacterized protein)
- lite-1 (High-energy light unresponsive protein 1)
- unc-47 (Vesicular GABA transporter)
- sptf-3 (Specificity protein transcription factor 3)
- ceh-34 (Homeobox protein ceh-34)
- cho-1 (High-affinity choline transporter 1)
- dbl-1 (Protein dbl-1)
- ceh-28 (Homeobox protein ceh-28)
- flp-5 (GAKFIRF-amide)
- ser-7 (G-protein coupled receptors family 1 profile domain-containing protein)
- syg-1 (Ig-like domain-containing protein;Synaptogenesis protein syg-1)
- ace-2 (Carboxylic ester hydrolase)
- glr-8 (Ionotropic glutamate receptor L-glutamate and glycine-binding domain-containing protein)
- cam-1 (Tyrosine-protein kinase receptor cam-1)
- rig-5 (Ig-like domain-containing protein)
- fax-1 (Nuclear hormone receptor family member fax-1)
- unc-17 (Vesicular acetylcholine transporter unc-17)
- unc-32 (V-type proton ATPase 116 kDa subunit a 1)
